Organism: Homo sapiens
Source: RegNetwork

Targets (4):
NFKB1, NFKB2, REL, RELA

Regulator: NKRF (NFKB repressing factor)
